Gene set: 2 day liver damage
Species: Homo sapiens
Database: Enrichr library Enrichr Users Contributed Lists 2020
Set type: gene lists contributed by users
Resource: https://maayanlab.cloud/Enrichr

Genes (776):
RHOT1, MEST, SLX4, RAB1B, DBNL, MRPS21, SEC61G, RAB1C, ABTB1, ZC3H11A, USP41P, RALA, PML, HMBS, TMEM222, IDH1, MRPS30, YTHDF1, VTI1B, RTP4, TMC7, STK35, TAB2, MTMR4, PSIP1,
RPUSD2, UTP3, ANXA6, TBK1, DIP2B, TYW1B, NUDCD2, CRYBG3, TMEM115, NASP, XAF1, FLYWCH1, RBM43, COPB2, KLHL17, ZC3HAV1, IPMK, PCSK7, SSRP1, GFM2, ANXA4, DMWD, ANGPT2, LAPTM4A, ZNFX1,
ELK4, ARHGEF18, B3GALT6, GRIPAP1, IRF7, CREG1, MRPL30, WDR55, FASTKD4, SDF4, OCIAD1, CCRL2, EZH2, FOXA3, NEK6, USP18, NF2, KCNJ8, CEBPA, TIMM23, CBX4, CACNA1D, BRD4, NUDT13, RNF31,
CEBPZ, PRRC2A, SLAIN2, TOR1AIP2, SLC12A9, ZMAT5, FBRS, SERPINE1, TRAF4, CREBBP, NMI, UBE2V2, USP15, DDX42, BTNL9, ALKBH3, HSPA14, TRIM56, HDDC2, ATG9A, MYO19, POLL, TMEM141, IGBP1C, PPIE,
SPG11, BLVRB, PTPRS, STON2, MEPCE, GINS1, TAF9, CCDC43, SPINK5, KLF9, COL1A1, RRBP1, TMCC1, CTDSPL, AGAP1, SLC35D1, ANKLE2, TMCO6, NUB1, AGPAT1, SCG5, TFIP11, EAPP, MKRN2, GMEB2,
FZD8, REST, ABI1, PHAX, TAP1, SCRIB, PHLDA3, DLG5, SMPDL3B, SFTPD, TGFA, VKORC1L1, FOS, ORAI3, RAPGEF1, RCHY1, CDK9, CCDC157, MARK3, GPATCH8, SNAPC4, SSR3, PUF60, UFSP1, SMC6,
ECHDC2, GNPAT, RGS5, PCSK5, MRC1, PHF3, ELMO3, PCM1, INVS, TMEM184A, PPP6R1, NUP133, BCL7B, ANAPC7, MAP2K2, NCOA6, STX1B, NFKBIB, ETV4, SLC17A9, DKC1, GSTM2, MRPS22, FKBP3, DIDO1,
GSTA5, CAPRIN1, SLC41A3, TAS1R3, SEPHS1, EIF1AD, IL22RA1, NFIL3, ATP6V1D, ENO1, DDX23, EXOSC10, SLC6A6, IL33, ATRIP, RAPH1, OVCA2, CNOT7, POLR1D, RHBDD2, ZFPL1, KATNA1, ABCE1, EP300, LARP7,
PARD3, PRDX1, HSDL1, DNTTIP2, ELF4, CXCL9, UPF3B, AHDC1, PRPF3, PPM1F, RWDD1, SCO1, EPHX1, RIPK1, GATAD1, FIP1L1, SDC1, ZFP1, ARID3B, ZBTB17, HOMER3, SYN3, BCLAF1, COG6, SUGP1,
TATDN3, ACAT1, SCAF11, DNAJC18, G6PC3, YIPF2, PARP4, CSTF1, STAT1, SMPD2, KAT5, CARM1, ELOVL2, PRKRIP1, FAM20C, CYTH1, HIGD2B, DNAJC13, TAOK2, PPP1R3G, EXOC3, EIF3E, EIF3D, MAGED1, DNAJC7,
RAE1, ITGA5, SPATS2L, HNRNPU, LDLRAP1, BAX, PMM1, FAM20B, TLE6, RNF128, RBM42, ATG3, RPS6KA4, VPS8, ALDH1A1, NAGS, TUBA4A, SHROOM2, DNAJB11, TSC2, DTWD1, IFIT1, ATP1B3, MGLL, NSUN5,
TMX2, NCLN, AXIN1, STAG1, UBE2J2, VAMP5, TOMM5, PROS1, PIM3, SLC38A2, LRRC39, SEC23B, EMP2, EIF2B3, DDX20, BPNT1, DDX10, MKLN1, TREX1, GSTA3, ZFPM1, UBTF, EIF2B4, EMG1, PNN,
CCNA2, PARP9, EXOSC9, LUC7L3, KLHDC10, DEK, BTBD9, ASAP1, SHPRH, RPF2, NPHP1, CRELD1, GSTA1, THPO, DENND2A, TOMM40, PLA2G12A, SCPEP1, BOLA2, RNF115, S100PBP, PDIA3, TRIM26, CD36, PHF5A,
TKT, PRPF39, UGDH, POLD1, DNAJC11, IFI35, KSR1, IL20RB, TLR2, IGBP1, VPS26B, G3BP2, SRRM1, NARF, FOXO1, ATAD3C, CRTC2, ALG5, RNF5, CLSTN3, NLRC5, GPT2, DCP2, CRIP1, NUDT4,
PPP3CA, POM121, TARS2, GPATCH3, SMG5, USHBP1, PHF23, CHDH, SF3B5, DLG1, GPR84, NUP54, TUT1, LENEP, PLCL2, CEP57, KEAP1, RINL, COG8, GZMA, UBN1, CBLB, RNF169, ZMAT2, ATAD3B,
MPHOSPH8, DHX58, POM121C, TBC1D12, CIMIP2B, ZC3H11B, BUB3, WBP1, POLDIP3, TTC16, ATAD3A, ACER3, AMMECR1L, TYW1, RBM4B, CLN6, GSTM5, CLIP2, SLC31A1, TMEM71, AGXT2, SRP72, RBP1, PRPF38A, TESC,
SOCS1, SEMA6B, CACNB3, NAP1L4, SRRD, CCDC59, ATP2A1, UBA7, SF3B2, TTL, SETD6, PER1, EGFR, SLC12A8, AAMP, DGAT1, NICN1, OSBPL11, COX5A, NCOR1, PRPF6, ATG9B, RPA1, BOLA2B, LGALS1,
UPF2, FEM1C, PRPF40A, BAIAP2, JAK3, GOLPH3L, CNNM4, GBP1, NFX1, MLEC, RNF19B, SEL1L, PEX16, SLC4A1AP, MMP15, CCDC12, ASAP2, GSTM3, CSAD, GPS1, WBP4, MCM5, APOA1, FAM114A1, DDX56,
LIPA, WDR18, ITPRIP, ARB2A, VPS36, BAP1, AK1, IFI44, METTL6, ERF, MRPS33, PSMG4, CCDC6, HNRNPH3, TXLNG, COX18, IQGAP2, COPZ2, LRP3, NUDT3, REXO1, ACTR1A, TNFAIP1, TRMT5, OTUD5,
SCMH1, CAMSAP1, FKRP, PIGS, MGST3, ROCK1, TRIM11, MITF, SPCS2, HSD17B4, TAPBP, FOXA2, GNL2, EXOSC6, SLC24A5, GPANK1, B4GALT6, UCHL3, ATF7IP, ZNF326, HDC, TUSC3, MX1, SCYL3, MBOAT1,
RRP36, CEP63, AS3MT, FMO5, XRRA1, DDIT4, TCIRG1, TRIM21, RALGAPA1, PPP6R3, SLC25A13, DOLK, SUPT6H, BRMS1, JAK2, RBBP6, NPNT, DPH1, SLTM, GBP3, NBEAL2, CC2D1A, MALAT1, CTF1, GATA6,
RGS16, CEP152, TRIM33, RAI14, BCOR, STON1, PDZK1P1, PLK3, PDIA5, AASDHPPT, CIZ1, KLF2, CCNH, SELENBP1, VAC14, DHX36, TAP2, PIP4K2B, POLR1A, SOX18, UBE2L5, SEMA4C, MANBAL, TMEM89, TCP1,
TMEM186, TBC1D8, CD44, GMNN, NFATC1, HCFC2, SNX11, ROPN1L, EPHX2, ACAD10, UCK2, DNASE2B, GZF1, PGRMC1, STUB1, PIAS1, PPA2, PPP1R15B, GSTA2, RNF40, E2F2, GNG11, NUSAP1, NUDT21, SF3A1,
NUMBL, PCDH1, RALBP1, MRPL38, NOM1, STK38, VAMP1, SAR1A, OGFR, SDHAF1, LMBRD1, IRF2BP1, ISG15, CDK5RAP2, SLA, CNBP, FAM193B, CAPZB, USF1, PPP1R11, GTPBP1, MTMR9, TOR1AIP1, FDXACB1, STON1-GTF2A1L,
SMARCC1, ZFHX4, LMF1, TLE3, NSUN5P2, STAT2, PARP14, SIPA1L2, GTF2B, ANP32B, PDLIM1, RPL7L1, PPP4R4, PCGF2, RPS12, CHCHD6, MTF2, FNBP4, GIMAP6, DRC9, UBE2D2, WAC, COPS8, ARHGEF10, GSTM1,
SF3A3, HIGD2A, SLC15A4, KLHL25, GIP, PYCR2, USP30, CYTH2, PARL, RING1, IFT27, NUP37, BCDIN3D, DHRS1, IFIT3, CREB3, VPS33B, WNT2, RASGEF1B, NOTCH1, PARP10, RNF114, GTF2H1, POLRMT, PRKY,
HSD17B6, PRKX, PDZK1, DCTN4, C8B, GBP2, DARS2, SLC44A3, PISD, FOXJ2, LIMK1, PCYT2, SLC19A1, POM121B, MX2, HTRA1, RNF214, SERPINA9, BMP2, TOP1, CDC5L, NFKBIE, DMAP1, ONECUT2, TRIM27,
SLC22A17, RND2, WWP2, LDHB, FAU, TAPBPL, FEM1A, POLR2L, TLR4, TMEM51, IMP3, BCS1L, MUS81, TBC1D25, MAPK8IP3, MTPAP, IFIT1B, ARHGEF3, CEBPD, PEPD, MTA2, NSD1, PIGK, LPAR1, LEMD2,
ITIH5, SPSB3, SUMO1, PNP, RAD17, SCN3B, DHX16, SESN2, FHOD1, PARP11, MPZL1, TOMM7, EDA, CDKN2C, ZC3H18, KLF13, NIPAL3, GPCPD1, PSPC1, SYMPK, VAV2, FANCC, FAM107B, UXT, TSPAN31,
IRF9, PDIA6, ISYNA1, BTBD3, TRAFD1, COL14A1, JMJD8, NAA30, PLRG1, ASRGL1, ASAP3, COG1, SLC37A1, UBE2L3, SAC3D1, DDIT3, GTF2F1, KRT10, MAP3K7, RHOD, KANK2, TIMP3, PHF20L1, DOCK11, HNRNPA3,
SHISA5, PTPN13, TMEM106B, ARFGAP2, TIMM23B, KIF1C, ESCO1, TAX1BP1, FRK, VWF, BCAS3, GSTM4, AOX1, MUL1, ITGB1BP1, ABCF3, CBFA2T2, MYO5C, EWSR1, SART1, PHC3, NEK4, NUP62, MFAP4, TOX4,
ARHGEF26
